# EP300 (EP300 lysine acetyltransferase) (part 8 of 15)

Organism: Homo sapiens
Source: GTRD 20.06
Method: at least one ChIP-seq meta-cluster of the factor in the promoter, -1000 to +100 bp from the transcription start site

Bound genes, continued:
ENSG00000270200, ENSG00000270204, ENSG00000270228, ENSG00000270234, ENSG00000270243, ENSG00000270249, ENSG00000270252, ENSG00000270255, ENSG00000270258, ENSG00000270269, ENSG00000270273, ENSG00000270275, ENSG00000270282, ENSG00000270299, ENSG00000270301, ENSG00000270313, ENSG00000270316, ENSG00000270317, ENSG00000270321, ENSG00000270322, ENSG00000270330, ENSG00000270332, ENSG00000270344, ENSG00000270347, ENSG00000270354,
ENSG00000270359, ENSG00000270381, ENSG00000270385, ENSG00000270405, ENSG00000270412, ENSG00000270419, ENSG00000270427, ENSG00000270433, ENSG00000270435, ENSG00000270441, ENSG00000270477, ENSG00000270492, ENSG00000270494, ENSG00000270499, ENSG00000270500, ENSG00000270503, ENSG00000270504, ENSG00000270506, ENSG00000270512, ENSG00000270549, ENSG00000270562, ENSG00000270575, ENSG00000270578, ENSG00000270593, ENSG00000270604,
ENSG00000270607, ENSG00000270614, ENSG00000270619, ENSG00000270623, ENSG00000270632, ENSG00000270664, ENSG00000270665, ENSG00000270666, ENSG00000270673, ENSG00000270680, ENSG00000270681, ENSG00000270682, ENSG00000270689, ENSG00000270694, ENSG00000270695, ENSG00000270701, ENSG00000270702, ENSG00000270705, ENSG00000270706, ENSG00000270708, ENSG00000270711, ENSG00000270712, ENSG00000270714, ENSG00000270728, ENSG00000270729,
ENSG00000270745, ENSG00000270748, ENSG00000270750, ENSG00000270753, ENSG00000270761, ENSG00000270764, ENSG00000270775, ENSG00000270776, ENSG00000270780, ENSG00000270781, ENSG00000270782, ENSG00000270798, ENSG00000270802, ENSG00000270804, ENSG00000270808, ENSG00000270811, ENSG00000270814, ENSG00000270839, ENSG00000270842, ENSG00000270846, ENSG00000270849, ENSG00000270856, ENSG00000270858, ENSG00000270859, ENSG00000270861,
ENSG00000270868, ENSG00000270870, ENSG00000270874, ENSG00000270876, ENSG00000270889, ENSG00000270896, ENSG00000270897, ENSG00000270902, ENSG00000270912, ENSG00000270917, ENSG00000270919, ENSG00000270954, ENSG00000270961, ENSG00000270966, ENSG00000270969, ENSG00000270975, ENSG00000270977, ENSG00000270980, ENSG00000270982, ENSG00000270983, ENSG00000270987, ENSG00000270993, ENSG00000270996, ENSG00000270997, ENSG00000271002,
ENSG00000271013, ENSG00000271018, ENSG00000271022, ENSG00000271025, ENSG00000271028, ENSG00000271040, ENSG00000271048, ENSG00000271049, ENSG00000271064, ENSG00000271071, ENSG00000271075, ENSG00000271086, ENSG00000271099, ENSG00000271100, ENSG00000271113, ENSG00000271114, ENSG00000271115, ENSG00000271118, ENSG00000271119, ENSG00000271128, ENSG00000271129, ENSG00000271136, ENSG00000271137, ENSG00000271138, ENSG00000271149,
ENSG00000271163, ENSG00000271173, ENSG00000271177, ENSG00000271180, ENSG00000271192, ENSG00000271196, ENSG00000271200, ENSG00000271214, ENSG00000271216, ENSG00000271220, ENSG00000271222, ENSG00000271251, ENSG00000271253, ENSG00000271269, ENSG00000271275, ENSG00000271278, ENSG00000271284, ENSG00000271302, ENSG00000271313, ENSG00000271315, ENSG00000271322, ENSG00000271335, ENSG00000271340, ENSG00000271343, ENSG00000271349,
ENSG00000271357, ENSG00000271361, ENSG00000271362, ENSG00000271365, ENSG00000271369, ENSG00000271377, ENSG00000271378, ENSG00000271380, ENSG00000271385, ENSG00000271395, ENSG00000271397, ENSG00000271399, ENSG00000271412, ENSG00000271414, ENSG00000271418, ENSG00000271426, ENSG00000271428, ENSG00000271430, ENSG00000271437, ENSG00000271443, ENSG00000271462, ENSG00000271474, ENSG00000271484, ENSG00000271490, ENSG00000271495,
ENSG00000271500, ENSG00000271525, ENSG00000271526, ENSG00000271536, ENSG00000271538, ENSG00000271547, ENSG00000271559, ENSG00000271565, ENSG00000271576, ENSG00000271578, ENSG00000271581, ENSG00000271586, ENSG00000271608, ENSG00000271612, ENSG00000271616, ENSG00000271618, ENSG00000271621, ENSG00000271629, ENSG00000271631, ENSG00000271652, ENSG00000271654, ENSG00000271677, ENSG00000271680, ENSG00000271697, ENSG00000271698,
ENSG00000271701, ENSG00000271707, ENSG00000271714, ENSG00000271727, ENSG00000271741, ENSG00000271749, ENSG00000271779, ENSG00000271784, ENSG00000271849, ENSG00000271853, ENSG00000271855, ENSG00000271857, ENSG00000271874, ENSG00000271880, ENSG00000271888, ENSG00000271918, ENSG00000271919, ENSG00000271938, ENSG00000271943, ENSG00000271949, ENSG00000271959, ENSG00000271980, ENSG00000271991, ENSG00000272002, ENSG00000272021,
ENSG00000272053, ENSG00000272057, ENSG00000272068, ENSG00000272078, ENSG00000272081, ENSG00000272086, ENSG00000272104, ENSG00000272135, ENSG00000272139, ENSG00000272145, ENSG00000272146, ENSG00000272154, ENSG00000272162, ENSG00000272164, ENSG00000272166, ENSG00000272170, ENSG00000272172, ENSG00000272192, ENSG00000272195, ENSG00000272205, ENSG00000272250, ENSG00000272259, ENSG00000272269, ENSG00000272273, ENSG00000272274,
ENSG00000272277, ENSG00000272282, ENSG00000272297, ENSG00000272299, ENSG00000272346, ENSG00000272356, ENSG00000272381, ENSG00000272383, ENSG00000272384, ENSG00000272400, ENSG00000272407, ENSG00000272410, ENSG00000272438, ENSG00000272442, ENSG00000272446, ENSG00000272459, ENSG00000272476, ENSG00000272502, ENSG00000272508, ENSG00000272523, ENSG00000272524, ENSG00000272525, ENSG00000272546, ENSG00000272556, ENSG00000272562,
ENSG00000272579, ENSG00000272617, ENSG00000272619, ENSG00000272639, ENSG00000272645, ENSG00000272647, ENSG00000272657, ENSG00000272662, ENSG00000272663, ENSG00000272677, ENSG00000272679, ENSG00000272692, ENSG00000272693, ENSG00000272694, ENSG00000272710, ENSG00000272721, ENSG00000272734, ENSG00000272741, ENSG00000272752, ENSG00000272762, ENSG00000272772, ENSG00000272789, ENSG00000272800, ENSG00000272801, ENSG00000272822,
ENSG00000272834, ENSG00000272853, ENSG00000272865, ENSG00000272869, ENSG00000272884, ENSG00000272888, ENSG00000272894, ENSG00000272896, ENSG00000272911, ENSG00000272916, ENSG00000272921, ENSG00000272931, ENSG00000272933, ENSG00000272967, ENSG00000272969, ENSG00000272980, ENSG00000272981, ENSG00000272989, ENSG00000272994, ENSG00000273004, ENSG00000273007, ENSG00000273015, ENSG00000273025, ENSG00000273046, ENSG00000273047,
ENSG00000273049, ENSG00000273062, ENSG00000273066, ENSG00000273084, ENSG00000273088, ENSG00000273106, ENSG00000273112, ENSG00000273129, ENSG00000273137, ENSG00000273151, ENSG00000273154, ENSG00000273155, ENSG00000273167, ENSG00000273171, ENSG00000273179, ENSG00000273184, ENSG00000273189, ENSG00000273217, ENSG00000273244, ENSG00000273249, ENSG00000273255, ENSG00000273257, ENSG00000273259, ENSG00000273269, ENSG00000273270,
ENSG00000273272, ENSG00000273291, ENSG00000273297, ENSG00000273299, ENSG00000273331, ENSG00000273340, ENSG00000273341, ENSG00000273345, ENSG00000273352, ENSG00000273407, ENSG00000273432, ENSG00000273433, ENSG00000273472, ENSG00000273484, ENSG00000273485, ENSG00000273512, ENSG00000273537, ENSG00000273570, ENSG00000273571, ENSG00000273586, ENSG00000273596, ENSG00000273618, ENSG00000273623, ENSG00000273628, ENSG00000273654,
ENSG00000273658, ENSG00000273674, ENSG00000273677, ENSG00000273701, ENSG00000273712, ENSG00000273724, ENSG00000273734, ENSG00000273750, ENSG00000273767, ENSG00000273784, ENSG00000273796, ENSG00000273806, ENSG00000273812, ENSG00000273844, ENSG00000273851, ENSG00000273860, ENSG00000273870, ENSG00000273876, ENSG00000273904, ENSG00000273908, ENSG00000273933, ENSG00000273942, ENSG00000273961, ENSG00000273998, ENSG00000274006,
ENSG00000274024, ENSG00000274059, ENSG00000274075, ENSG00000274086, ENSG00000274114, ENSG00000274121, ENSG00000274150, ENSG00000274154, ENSG00000274167, ENSG00000274173, ENSG00000274212, ENSG00000274225, ENSG00000274230, ENSG00000274235, ENSG00000274259, ENSG00000274265, ENSG00000274269, ENSG00000274272, ENSG00000274293, ENSG00000274310, ENSG00000274316, ENSG00000274317, ENSG00000274321, ENSG00000274322, ENSG00000274328,
ENSG00000274330, ENSG00000274346, ENSG00000274381, ENSG00000274396, ENSG00000274397, ENSG00000274409, ENSG00000274414, ENSG00000274430, ENSG00000274468, ENSG00000274471, ENSG00000274481, ENSG00000274491, ENSG00000274500, ENSG00000274503, ENSG00000274520, ENSG00000274541, ENSG00000274547, ENSG00000274551, ENSG00000274562, ENSG00000274579, ENSG00000274594, ENSG00000274605, ENSG00000274637, ENSG00000274709, ENSG00000274721,
ENSG00000274732, ENSG00000274740, ENSG00000274748, ENSG00000274755, ENSG00000274760, ENSG00000274775, ENSG00000274777, ENSG00000274798, ENSG00000274817, ENSG00000274819, ENSG00000274823, ENSG00000274827, ENSG00000274836, ENSG00000274864, ENSG00000274874, ENSG00000274884, ENSG00000274915, ENSG00000274919, ENSG00000274922, ENSG00000274934, ENSG00000274949, ENSG00000275011, ENSG00000275015, ENSG00000275017, ENSG00000275033,
ENSG00000275038, ENSG00000275054, ENSG00000275069, ENSG00000275103, ENSG00000275106, ENSG00000275110, ENSG00000275121, ENSG00000275130, ENSG00000275134, ENSG00000275161, ENSG00000275198, ENSG00000275201, ENSG00000275227, ENSG00000275231, ENSG00000275254, ENSG00000275280, ENSG00000275294, ENSG00000275307, ENSG00000275312, ENSG00000275314, ENSG00000275348, ENSG00000275372, ENSG00000275386, ENSG00000275387, ENSG00000275395,
ENSG00000275406, ENSG00000275419, ENSG00000275437, ENSG00000275448, ENSG00000275468, ENSG00000275502, ENSG00000275515, ENSG00000275527, ENSG00000275559, ENSG00000275589, ENSG00000275592, ENSG00000275613, ENSG00000275625, ENSG00000275630, ENSG00000275634, ENSG00000275645, ENSG00000275646, ENSG00000275666, ENSG00000275673, ENSG00000275674, ENSG00000275675, ENSG00000275681, ENSG00000275688, ENSG00000275693, ENSG00000275772,
ENSG00000275784, ENSG00000275787, ENSG00000275827, ENSG00000275834, ENSG00000275839, ENSG00000275871, ENSG00000275908, ENSG00000275919, ENSG00000275929, ENSG00000275942, ENSG00000275944, ENSG00000275945, ENSG00000275948, ENSG00000275956, ENSG00000275958, ENSG00000275971, ENSG00000275980, ENSG00000275981, ENSG00000276003, ENSG00000276019, ENSG00000276039, ENSG00000276048, ENSG00000276055, ENSG00000276058, ENSG00000276067,
ENSG00000276074, ENSG00000276087, ENSG00000276089, ENSG00000276100, ENSG00000276105, ENSG00000276107, ENSG00000276116, ENSG00000276141, ENSG00000276156, ENSG00000276179, ENSG00000276185, ENSG00000276189, ENSG00000276205, ENSG00000276208, ENSG00000276210, ENSG00000276229, ENSG00000276233, ENSG00000276277, ENSG00000276302, ENSG00000276362, ENSG00000276386, ENSG00000276388, ENSG00000276397, ENSG00000276398, ENSG00000276418,
ENSG00000276426, ENSG00000276431, ENSG00000276460, ENSG00000276470, ENSG00000276486, ENSG00000276494, ENSG00000276496, ENSG00000276507, ENSG00000276528, ENSG00000276530, ENSG00000276535, ENSG00000276538, ENSG00000276563, ENSG00000276569, ENSG00000276576, ENSG00000276586, ENSG00000276609, ENSG00000276637, ENSG00000276664, ENSG00000276670, ENSG00000276673, ENSG00000276675, ENSG00000276678, ENSG00000276685, ENSG00000276690,
ENSG00000276706, ENSG00000276718, ENSG00000276722, ENSG00000276738, ENSG00000276771, ENSG00000276784, ENSG00000276805, ENSG00000276828, ENSG00000276859, ENSG00000276868, ENSG00000276873, ENSG00000276923, ENSG00000276929, ENSG00000276949, ENSG00000276958, ENSG00000276960, ENSG00000276965, ENSG00000276991, ENSG00000276992, ENSG00000277013, ENSG00000277035, ENSG00000277041, ENSG00000277056, ENSG00000277072, ENSG00000277081,
ENSG00000277099, ENSG00000277108, ENSG00000277112, ENSG00000277119, ENSG00000277124, ENSG00000277129, ENSG00000277142, ENSG00000277174, ENSG00000277188, ENSG00000277192, ENSG00000277199, ENSG00000277206, ENSG00000277227, ENSG00000277269, ENSG00000277288, ENSG00000277290, ENSG00000277311, ENSG00000277320, ENSG00000277324, ENSG00000277327, ENSG00000277397, ENSG00000277427, ENSG00000277444, ENSG00000277447, ENSG00000277460,
ENSG00000277465, ENSG00000277466, ENSG00000277469, ENSG00000277479, ENSG00000277496, ENSG00000277500, ENSG00000277502, ENSG00000277511, ENSG00000277524, ENSG00000277527, ENSG00000277542, ENSG00000277553, ENSG00000277563, ENSG00000277572, ENSG00000277583, ENSG00000277599, ENSG00000277602, ENSG00000277611, ENSG00000277640, ENSG00000277653, ENSG00000277670, ENSG00000277694, ENSG00000277718, ENSG00000277737, ENSG00000277752,
ENSG00000277764, ENSG00000277782, ENSG00000277795, ENSG00000277803, ENSG00000277809, ENSG00000277828, ENSG00000277830, ENSG00000277831, ENSG00000277859, ENSG00000277867, ENSG00000277876, ENSG00000277878, ENSG00000277907, ENSG00000277916, ENSG00000277922, ENSG00000277941, ENSG00000277966, ENSG00000277967, ENSG00000277968, ENSG00000277971, ENSG00000277981, ENSG00000277986, ENSG00000277994, ENSG00000278004, ENSG00000278013,
ENSG00000278020, ENSG00000278026, ENSG00000278040, ENSG00000278041, ENSG00000278045, ENSG00000278050, ENSG00000278077, ENSG00000278106, ENSG00000278113, ENSG00000278130, ENSG00000278144, ENSG00000278193, ENSG00000278200, ENSG00000278205, ENSG00000278206, ENSG00000278217, ENSG00000278234, ENSG00000278275, ENSG00000278283, ENSG00000278292, ENSG00000278305, ENSG00000278324, ENSG00000278330, ENSG00000278333, ENSG00000278334,
ENSG00000278382, ENSG00000278388, ENSG00000278400, ENSG00000278404, ENSG00000278408, ENSG00000278424, ENSG00000278451, ENSG00000278454, ENSG00000278477, ENSG00000278480, ENSG00000278513, ENSG00000278526, ENSG00000278531, ENSG00000278572, ENSG00000278582, ENSG00000278586, ENSG00000278592, ENSG00000278616, ENSG00000278621, ENSG00000278667, ENSG00000278678, ENSG00000278683, ENSG00000278687, ENSG00000278708, ENSG00000278752,
ENSG00000278754, ENSG00000278773, ENSG00000278778, ENSG00000278791, ENSG00000278797, ENSG00000278802, ENSG00000278813, ENSG00000278819, ENSG00000278822, ENSG00000278830, ENSG00000278859, ENSG00000278860, ENSG00000278861, ENSG00000278862, ENSG00000278863, ENSG00000278865, ENSG00000278866, ENSG00000278868, ENSG00000278880, ENSG00000278887, ENSG00000278888, ENSG00000278891, ENSG00000278893, ENSG00000278896, ENSG00000278897,
ENSG00000278898, ENSG00000278901, ENSG00000278905, ENSG00000278908, ENSG00000278909, ENSG00000278918, ENSG00000278922, ENSG00000278928, ENSG00000278933, ENSG00000278934, ENSG00000278938, ENSG00000278941, ENSG00000278945, ENSG00000278948, ENSG00000278949, ENSG00000278951, ENSG00000278952, ENSG00000278953, ENSG00000278954, ENSG00000278957, ENSG00000278962, ENSG00000278963, ENSG00000278964, ENSG00000278965, ENSG00000278966,
ENSG00000278967, ENSG00000278969, ENSG00000278977, ENSG00000278979, ENSG00000278980, ENSG00000278982, ENSG00000278983, ENSG00000278986, ENSG00000278987, ENSG00000278989, ENSG00000278991, ENSG00000278993, ENSG00000278994, ENSG00000278995, ENSG00000278997, ENSG00000278998, ENSG00000278999, ENSG00000279002, ENSG00000279004, ENSG00000279005, ENSG00000279009, ENSG00000279010, ENSG00000279011, ENSG00000279014, ENSG00000279015,
ENSG00000279019, ENSG00000279021, ENSG00000279022, ENSG00000279023, ENSG00000279025, ENSG00000279029, ENSG00000279030, ENSG00000279033, ENSG00000279035, ENSG00000279036, ENSG00000279040, ENSG00000279044, ENSG00000279045, ENSG00000279048, ENSG00000279049, ENSG00000279054, ENSG00000279056, ENSG00000279061, ENSG00000279063, ENSG00000279065, ENSG00000279066, ENSG00000279068, ENSG00000279069, ENSG00000279071, ENSG00000279073,
ENSG00000279074, ENSG00000279075, ENSG00000279076, ENSG00000279084, ENSG00000279086, ENSG00000279087, ENSG00000279090, ENSG00000279093, ENSG00000279095, ENSG00000279099, ENSG00000279100, ENSG00000279106, ENSG00000279114, ENSG00000279117, ENSG00000279119, ENSG00000279123, ENSG00000279125, ENSG00000279126, ENSG00000279128, ENSG00000279130, ENSG00000279137, ENSG00000279138, ENSG00000279139, ENSG00000279140, ENSG00000279142,
ENSG00000279143, ENSG00000279144, ENSG00000279147, ENSG00000279149, ENSG00000279152, ENSG00000279154, ENSG00000279155, ENSG00000279157, ENSG00000279160, ENSG00000279161, ENSG00000279164, ENSG00000279166, ENSG00000279171, ENSG00000279172, ENSG00000279174, ENSG00000279176, ENSG00000279179, ENSG00000279180, ENSG00000279181, ENSG00000279183, ENSG00000279189, ENSG00000279198, ENSG00000279201, ENSG00000279202, ENSG00000279203,
ENSG00000279204, ENSG00000279209, ENSG00000279212, ENSG00000279218, ENSG00000279220, ENSG00000279221, ENSG00000279222, ENSG00000279227, ENSG00000279229, ENSG00000279233, ENSG00000279235, ENSG00000279236, ENSG00000279237, ENSG00000279243, ENSG00000279244, ENSG00000279246, ENSG00000279250, ENSG00000279253, ENSG00000279254, ENSG00000279255, ENSG00000279256, ENSG00000279257, ENSG00000279259, ENSG00000279264, ENSG00000279266,
ENSG00000279268, ENSG00000279275, ENSG00000279276, ENSG00000279281, ENSG00000279283, ENSG00000279284, ENSG00000279289, ENSG00000279294, ENSG00000279295, ENSG00000279296, ENSG00000279300, ENSG00000279302, ENSG00000279304, ENSG00000279306, ENSG00000279314, ENSG00000279320, ENSG00000279322, ENSG00000279326, ENSG00000279329, ENSG00000279333, ENSG00000279334, ENSG00000279339, ENSG00000279340, ENSG00000279343, ENSG00000279344,
ENSG00000279346, ENSG00000279348, ENSG00000279356, ENSG00000279357, ENSG00000279358, ENSG00000279361, ENSG00000279362, ENSG00000279363, ENSG00000279368, ENSG00000279369, ENSG00000279372, ENSG00000279377, ENSG00000279378, ENSG00000279380, ENSG00000279390, ENSG00000279391, ENSG00000279392, ENSG00000279393, ENSG00000279394, ENSG00000279396, ENSG00000279398, ENSG00000279401, ENSG00000279403, ENSG00000279404, ENSG00000279407,
ENSG00000279409, ENSG00000279410, ENSG00000279412, ENSG00000279415, ENSG00000279419, ENSG00000279420, ENSG00000279422, ENSG00000279423, ENSG00000279425, ENSG00000279427, ENSG00000279429, ENSG00000279430, ENSG00000279431, ENSG00000279433, ENSG00000279434, ENSG00000279437, ENSG00000279443, ENSG00000279444, ENSG00000279446, ENSG00000279447, ENSG00000279448, ENSG00000279450, ENSG00000279455, ENSG00000279459, ENSG00000279461,
ENSG00000279470, ENSG00000279472, ENSG00000279474, ENSG00000279476, ENSG00000279478, ENSG00000279482, ENSG00000279488, ENSG00000279489, ENSG00000279491, ENSG00000279497, ENSG00000279502, ENSG00000279504, ENSG00000279505, ENSG00000279515, ENSG00000279523, ENSG00000279526, ENSG00000279527, ENSG00000279531, ENSG00000279534, ENSG00000279537, ENSG00000279538, ENSG00000279539, ENSG00000279544, ENSG00000279551, ENSG00000279565,
ENSG00000279567, ENSG00000279572, ENSG00000279573, ENSG00000279576, ENSG00000279579, ENSG00000279581, ENSG00000279584, ENSG00000279586, ENSG00000279587, ENSG00000279589, ENSG00000279590, ENSG00000279591, ENSG00000279593, ENSG00000279594, ENSG00000279599, ENSG00000279600, ENSG00000279601, ENSG00000279602, ENSG00000279604, ENSG00000279605, ENSG00000279606, ENSG00000279608, ENSG00000279609, ENSG00000279610, ENSG00000279611,
ENSG00000279613, ENSG00000279617, ENSG00000279619, ENSG00000279625, ENSG00000279628, ENSG00000279629, ENSG00000279630, ENSG00000279631, ENSG00000279635, ENSG00000279637, ENSG00000279640, ENSG00000279641, ENSG00000279642, ENSG00000279650, ENSG00000279654, ENSG00000279655, ENSG00000279656, ENSG00000279660, ENSG00000279663, ENSG00000279671, ENSG00000279673, ENSG00000279674, ENSG00000279675, ENSG00000279678, ENSG00000279681,
ENSG00000279683, ENSG00000279684, ENSG00000279686, ENSG00000279689, ENSG00000279690, ENSG00000279691, ENSG00000279692, ENSG00000279695, ENSG00000279698, ENSG00000279699, ENSG00000279703, ENSG00000279707, ENSG00000279708, ENSG00000279711, ENSG00000279713, ENSG00000279715, ENSG00000279716, ENSG00000279718, ENSG00000279719, ENSG00000279721, ENSG00000279724, ENSG00000279732, ENSG00000279737, ENSG00000279739, ENSG00000279742,
ENSG00000279744, ENSG00000279745, ENSG00000279747, ENSG00000279748, ENSG00000279749, ENSG00000279752, ENSG00000279753, ENSG00000279754, ENSG00000279757, ENSG00000279766, ENSG00000279767, ENSG00000279774, ENSG00000279775, ENSG00000279778, ENSG00000279779, ENSG00000279781, ENSG00000279785, ENSG00000279786, ENSG00000279789, ENSG00000279790, ENSG00000279791, ENSG00000279792, ENSG00000279798, ENSG00000279799, ENSG00000279803,
ENSG00000279806, ENSG00000279809, ENSG00000279811, ENSG00000279812, ENSG00000279813, ENSG00000279815, ENSG00000279821, ENSG00000279824, ENSG00000279827, ENSG00000279829, ENSG00000279833, ENSG00000279834, ENSG00000279835, ENSG00000279836, ENSG00000279837, ENSG00000279838, ENSG00000279839, ENSG00000279840, ENSG00000279845, ENSG00000279852, ENSG00000279856, ENSG00000279858, ENSG00000279859, ENSG00000279861, ENSG00000279862,
ENSG00000279863, ENSG00000279865, ENSG00000279874, ENSG00000279875, ENSG00000279877, ENSG00000279878, ENSG00000279879, ENSG00000279880, ENSG00000279881, ENSG00000279883, ENSG00000279884, ENSG00000279885, ENSG00000279886, ENSG00000279892, ENSG00000279900, ENSG00000279901, ENSG00000279906, ENSG00000279907, ENSG00000279908, ENSG00000279917, ENSG00000279925, ENSG00000279926, ENSG00000279933, ENSG00000279935, ENSG00000279939,
ENSG00000279940, ENSG00000279942, ENSG00000279945, ENSG00000279946, ENSG00000279953, ENSG00000279956, ENSG00000279957, ENSG00000279959, ENSG00000279962, ENSG00000279964, ENSG00000279965, ENSG00000279971, ENSG00000279976, ENSG00000279977, ENSG00000279979, ENSG00000279982, ENSG00000279983, ENSG00000279986, ENSG00000279988, ENSG00000279992, ENSG00000279993, ENSG00000279995, ENSG00000279996, ENSG00000280002, ENSG00000280003,
ENSG00000280004, ENSG00000280010, ENSG00000280014, ENSG00000280015, ENSG00000280016, ENSG00000280027, ENSG00000280028, ENSG00000280032, ENSG00000280035, ENSG00000280037, ENSG00000280040, ENSG00000280042, ENSG00000280046, ENSG00000280048, ENSG00000280049, ENSG00000280050, ENSG00000280053, ENSG00000280054, ENSG00000280057, ENSG00000280059, ENSG00000280061, ENSG00000280062, ENSG00000280063, ENSG00000280073, ENSG00000280089,
ENSG00000280096, ENSG00000280097, ENSG00000280098, ENSG00000280104, ENSG00000280110, ENSG00000280113, ENSG00000280116, ENSG00000280117, ENSG00000280120, ENSG00000280121, ENSG00000280122, ENSG00000280129, ENSG00000280132, ENSG00000280134, ENSG00000280135, ENSG00000280137, ENSG00000280138, ENSG00000280139, ENSG00000280140, ENSG00000280143, ENSG00000280148, ENSG00000280151, ENSG00000280152, ENSG00000280154, ENSG00000280155,
ENSG00000280156, ENSG00000280158, ENSG00000280160, ENSG00000280161, ENSG00000280163, ENSG00000280166, ENSG00000280167, ENSG00000280168, ENSG00000280177, ENSG00000280178, ENSG00000280182, ENSG00000280186, ENSG00000280187, ENSG00000280188, ENSG00000280189, ENSG00000280193, ENSG00000280194, ENSG00000280200, ENSG00000280202, ENSG00000280205, ENSG00000280211, ENSG00000280212, ENSG00000280215, ENSG00000280216, ENSG00000280217,
ENSG00000280220, ENSG00000280221, ENSG00000280222, ENSG00000280225, ENSG00000280229, ENSG00000280232, ENSG00000280233, ENSG00000280240, ENSG00000280247, ENSG00000280254, ENSG00000280261, ENSG00000280262, ENSG00000280265, ENSG00000280266, ENSG00000280268, ENSG00000280276, ENSG00000280277, ENSG00000280280, ENSG00000280283, ENSG00000280284, ENSG00000280294, ENSG00000280295, ENSG00000280298, ENSG00000280299, ENSG00000280302,
ENSG00000280303, ENSG00000280304, ENSG00000280310, ENSG00000280311, ENSG00000280312, ENSG00000280316, ENSG00000280318, ENSG00000280321, ENSG00000280326, ENSG00000280327, ENSG00000280331, ENSG00000280332, ENSG00000280333, ENSG00000280339, ENSG00000280340, ENSG00000280344, ENSG00000280347, ENSG00000280351, ENSG00000280352, ENSG00000280354, ENSG00000280357, ENSG00000280359, ENSG00000280362, ENSG00000280363, ENSG00000280365,
ENSG00000280367, ENSG00000280369, ENSG00000280373, ENSG00000280379, ENSG00000280381, ENSG00000280388, ENSG00000280393, ENSG00000280394, ENSG00000280398, ENSG00000280400, ENSG00000280401, ENSG00000280403, ENSG00000280406, ENSG00000280407, ENSG00000280414, ENSG00000280416, ENSG00000280417, ENSG00000280419, ENSG00000280422, ENSG00000280423, ENSG00000280426, ENSG00000280429, ENSG00000280431, ENSG00000280435, ENSG00000280440,
ENSG00000280444, ENSG00000280449, ENSG00000280450, ENSG00000280451, ENSG00000280453, ENSG00000280485, ENSG00000280530, ENSG00000280537, ENSG00000280554, ENSG00000280571, ENSG00000280603, ENSG00000280607, ENSG00000280649, ENSG00000280671, ENSG00000280683, ENSG00000280717, ENSG00000280734, ENSG00000280744, ENSG00000280778, ENSG00000280852, ENSG00000280890, ENSG00000280893, ENSG00000280904, ENSG00000280916, ENSG00000280958,
ENSG00000280959, ENSG00000280968, ENSG00000280987, ENSG00000281010, ENSG00000281039, ENSG00000281042, ENSG00000281071, ENSG00000281126, ENSG00000281162, ENSG00000281192, ENSG00000281205, ENSG00000281227, ENSG00000281248, ENSG00000281267, ENSG00000281273, ENSG00000281311, ENSG00000281325, ENSG00000281348, ENSG00000281369, ENSG00000281370, ENSG00000281501, ENSG00000281527, ENSG00000281548, ENSG00000281566, ENSG00000281571,
ENSG00000281602, ENSG00000281613, ENSG00000281620, ENSG00000281641, ENSG00000281655, ENSG00000281656, ENSG00000281657, ENSG00000281676, ENSG00000281721, ENSG00000281741, ENSG00000281760, ENSG00000281769, ENSG00000281772, ENSG00000281808, ENSG00000281873, ENSG00000281880, ENSG00000281881, ENSG00000281883, ENSG00000281938, ENSG00000281969, ENSG00000282024, ENSG00000282033, ENSG00000282097, ENSG00000282199, ENSG00000282206,
ENSG00000282278, ENSG00000282358, ENSG00000282381, ENSG00000282413, ENSG00000282501, ENSG00000282527, ENSG00000282682, ENSG00000282718, ENSG00000282732, ENSG00000282774, ENSG00000282804, ENSG00000282827, ENSG00000282834, ENSG00000282836, ENSG00000282840, ENSG00000282852, ENSG00000282855, ENSG00000282870, ENSG00000282879, ENSG00000282885, ENSG00000282890, ENSG00000282897, ENSG00000282907, ENSG00000282933, ENSG00000282940,
ENSG00000282949, ENSG00000282950, ENSG00000282968, ENSG00000282975, ENSG00000282980, ENSG00000282988, ENSG00000282993, ENSG00000282995, ENSG00000282996, ENSG00000283000, ENSG00000283010, ENSG00000283023, ENSG00000283064, ENSG00000283084, ENSG00000283097, ENSG00000283108, ENSG00000283117, ENSG00000283123, ENSG00000283133, ENSG00000283138, ENSG00000283141, ENSG00000283142, ENSG00000283143, ENSG00000283147, ENSG00000283151,
ENSG00000283155, ENSG00000283156, ENSG00000283162, ENSG00000283176, ENSG00000283179, ENSG00000283186, ENSG00000283189, ENSG00000283196, ENSG00000283197, ENSG00000283201, ENSG00000283208, ENSG00000283219, ENSG00000283221, ENSG00000283224, ENSG00000283228, ENSG00000283233, ENSG00000283234, ENSG00000283245, ENSG00000283246, ENSG00000283251, ENSG00000283253, ENSG00000283256, ENSG00000283257, ENSG00000283263, ENSG00000283265
